Organism: Homo sapiens
Source: ChEA3 tissue library, all tissues
Content: genes co-expressed with the factor in samples of this tissue

Co-expressed genes (300):
IP6K3, PRPF18, ZNF106, CAV3, PSKH1, GFM2, UBE2V1, SEPTIN8, ZNF717, CCDC87, BMS1P3, ABCD3, NSRP1, FBXO8, FCHSD2, TTC9, RPS14P4, EIF5A2P1, ANTXR2, MYL11, ALDH1B1, SMAD3, HSPB3, COX6A2, ST13P21,
ATP2A2, KLHL9, AC073109.2, FHOD3, AKIRIN2, ST13P4, HBZ, AL358113.1, ANXA2P2, KRT18P63, SLC25A38, FOXK1, DIABLO, HNRNPUL2-BSCL2, HSPB2-C11orf52, PALMD, CPQ, AL355480.3, SETD7, MAP7D1, ACTC1, EHBP1L1, ERVK3-1, CR1L, RPP30,
LONRF3, SEPTIN7P1, ST13P5, MEF2D, HEMGN, CASP3, AGAP10P, MBD1, RP11-49K24.6, KLF13, RP1-223H12.5, RPL21P109, PIK3CA, VASH2, FMNL1, TMEM127, CTDSP2, TRRAP, FAM89B, ST13P18, MBL1P, FLRT3, DVL1, CREBBP, GAPDHP27,
ST13P19, RPL5P18, ELF4, ARHGAP17, HBE1, RP11-366L18.1, PACS1, RXRA, PPP1R18, ST13, SENP6, CTRL, TMUB2, C1orf50, HIPK3, PHF2, MPRIP, SP1, SNTB1, ZNF592, PBX2, TLN1, CFAP58, FOXN3, TGFB1,
CTCF, MSTN, PIGFP1, RASA3, WDTC1, AKNA, GNAI2, ST6GALNAC2, LRP10, KDM2A, TFE3, SYNE3, ATG2A, AHSP, RP11-8L18.2, ADARB1, RAPGEF1, POLR3D, ZBTB4, PRKACA, DOCK11, FBRS, CRTC3, CDV3, SUN2,
BCL9L, BAZ2A, VPS26BP1, HIVEP3, UBN1, GYPB, RP11-29H23.5, HACD1, AC083873.4, CRTC2, TPM2, SERTAD2, CAV2, PXN, CIC, ARAF, ARAP1, JAK1, TGOLN2, LDHAP5, WDR81, WIPF1, FOXC2, STK40, SEC14L1,
TUBB6, NBEAL2, STAT6, RP11-680L20.1, RIN3, RBM38, MLXIP, RP11-438L7.3, TSPYL4, AL162151.3, CCDC9B, KDM6B, SSH2, PADI2, RP11-40H19.1, ZNF767P, FURIN, SLC44A2, RAC1, DYSF, PARP4P3, KANK2, MINDY1, MBD6, MINK1,
NATD1, RNF11, IKZF1, ZSWIM8, TRIM25, ZNF710, ADGRE5, USP42, ARHGEF1, IL17RA, PPTC7, SIX6, ZNF219, AP000361.2, SIK3, DENND4B, SRRM2, R3HDM4, CUTA, MYO9B, MOB3A, RAB5B, FOXO4, CAMTA2, NLRP1,
ZNF865, MEF2C, MUSK, MARF1, OSBPL5, GRK2, XAB2, HDAC7, NLRC5, CYTH1, SMCR8, MYO1F, PER1, IST1, STAT5B, TMA16P1, PPP1R9B, NUBP2, ARHGAP45, ITPRIP, PLCB2, LRCH4, ADCY7, RASGRP2, TXNIP,
VSIR, MAPK14, EP300, MYH9, WNK1, EFHD2, ITGAM, MAP3K3, ESYT2, ZYX, SKI, CHD3, PPP3R1, SMAP2, HBZP1, USP24, REXO1, PTK2B, MAN2A2, HOXC4, ARHGAP30, APBB1IP, TRIM8, RAB11FIP2, PIK3R1,
LDB1, GMIP, ABTB1, PCGF5, IQSEC1, RTN2, TNS1, NEXN, HECA, MICAL2, NIN, MGRN1, BIN2, DNASE1L1, MCL1, LY6G5B, POM121, WAS, AHDC1, BBX, LDLRAP1, ANXA11, AP5B1, KLHL30, ULK1,
DENND5A, STIM1, MED13L, MLLT6, CMTR1, FAM53B, KHNYN, SIPA1, MAP2K7, LILRA1, UBALD1, MSN, ZER1, FGFR1OP2, RP11-156P1.2, PKD1P6, TMBIM1, XPO6, ARHGEF40, EVI2B, RXRB, PRDM5, MYOG, TAB2, PHF12

Transcription factor: FOXJ2 (forkhead box J2)
